Congenital nephrotic syndrome, Finnish type
Homo sapiens, Orphanet rare diseases and associated genes

A rare congenital nephrotic syndrome characterized by massive protein loss and marked edema manifesting in utero or during the first 3 months of life.

Identifier: ORPHA:839
Parent terms: is a Genetic nephrotic syndrome

Associated genes (1):
- NPHS1 (NPHS1 adhesion molecule, nephrin): disease-causing germline mutation(s), PMID:9660941
